long-chain fatty acid transporting porin activity
Pseudomonas aeruginosa PAO1, Gene Ontology annotations

Enables the transfer of a long-chain fatty acid from one side of a membrane to the other. A long-chain fatty acid has an aliphatic tail containing 13 to 22 carbons. This transporter is a porin and so enables the energy independent passage of substances, sized less than 1000 Da, across a membrane. The transmembrane portions of porins consist exclusively of beta-strands which form a beta-barrel. They are found in the outer membranes of Gram-negative bacteria, mitochondria, plastids and possibly acid-fast Gram-positive bacteria.

Identifier: GO:0015483
Parent terms: is a long-chain fatty acid transmembrane transporter activity; is a porin activity
Aspect: molecular function
Evidence codes: IBA biological aspect of ancestor

Genes annotated directly (3):
- PA1288 (hypothetical protein): enables, IBA
- PA1764 (hypothetical protein): enables, IBA
- PA4589 (hypothetical protein): enables, IBA
